GO term: regulation of mitotic metaphase/anaphase transition
Species: Gallus gallus
Database: Gene Ontology annotations
Description: Any process that modulates the frequency, rate or extent of the cell cycle process in which a cell progresses from metaphase to anaphase during mitosis, triggered by the activation of the anaphase promoting complex by Cdc20/Sleepy homolog which results in the degradation of Securin.
Identifier: GO:0030071
Parent terms: is a regulation of mitotic cell cycle phase transition; is a regulation of metaphase/anaphase transition of cell cycle
Regulates: regulates metaphase/anaphase transition of mitotic cell cycle
Child terms with annotated genes: negative regulation of mitotic metaphase/anaphase transition (20); positive regulation of mitotic metaphase/anaphase transition (10); regulation of mitotic cell cycle spindle assembly checkpoint (12)
Aspect: biological process
Evidence codes: IBA biological aspect of ancestor; IEA electronic annotation

Genes annotated directly (1):
- NEK6 (NIMA related kinase 6): involved in, IBA; IEA

Genes annotated directly: involved in, IEA (7):
- CENPE (centromere protein E)
- CDC23 (cell division cycle 23)
- CDC6 (cell division cycle 6)
- PLK1 (polo like kinase 1)
- HECW2 (HECT, C2 and WW domain containing E3 ubiquitin protein ligase 2)
- ANAPC4 (anaphase promoting complex subunit 4)
- RIOK2 (RIO kinase 2)

Further genes annotated to more specific terms (34):
CDK5RAP2, RAD21, TTK, TEX14, TPR, SKA3, ANAPC5, DYNC1LI1, NDC80, CUL3, PRPF4B, RB1, MAD2L1, KLHL22, GEN1, XRCC3, FBXO5, MAD2L1BP, NSMCE2, ZW10, CDC16, BUB1B, KNTC1, USP44, SPDL1,
ANAPC7, ZNF207, GSG2, MAD1L1, BUB1, LCMT1, ZWILCH, ATM, TRIP13
